RBKS (Homo sapiens): relations recorded in curated interaction databases

RBKS interacts with ACD (IntAct/BioGRID) [PMID 21044950]; ATL3 (IntAct/BioGRID) [PMID 26496610]; DLGAP4 (BioGRID) [PMID 35831314]; GPR173 (BioGRID) [PMID 33961781]; HNF4A (BIND) [PMID 14988562]; MAGOH (IntAct/BioGRID) [PMID 26496610]; MAN2B1 (BioGRID) [PMID 35831314]; MAPK12 (BioGRID) [PMID 35831314]; NAPA (BioGRID) [PMID 33961781]; NEK4 (IntAct/BioGRID) [PMID 25798074]; NSF (IntAct/BioGRID) [PMID 26186194, 28514442, 33961781]; PDPK1 (BioGRID) [PMID 35831314]; PFKM (BioGRID) [PMID 35831314]; PHPT1 (BioGRID) [PMID 26344197]; POT1 (IntAct/BioGRID) [PMID 21044950]; PSMF1 (BioGRID) [PMID 35831314]; PTGR3 (BioGRID) [PMID 26186194, 33961781]; RPE (BioGRID) [PMID 26344197]; RPS4Y1 (BioGRID) [PMID 33961781]; RPS6KA3 (BioGRID) [PMID 35831314]; TUBB2B (BioGRID) [PMID 33961781].